WAY-323406
Homo sapiens, Probes & Drugs

Targets (10):
- RAB9A (RAB9A, member RAS oncogene family): biochemical pActivity 5.7
- AMPC: biochemical pActivity 4.2
- NPC1 (NPC intracellular cholesterol transporter 1): biochemical pActivity 5.65
- NPSR1 (neuropeptide S receptor 1): biochemical pActivity 5.0
- RORC (RAR related orphan receptor C): biochemical pActivity 5.05
- CYP1A2 (cytochrome P450 family 1 subfamily A member 2): biochemical pActivity 5.85
- SMN1 (survival of motor neuron 1, telomeric): biochemical pActivity 4.95
- KMT2A (lysine methyltransferase 2A): biochemical pActivity 4.65
- KDM4E (lysine demethylase 4E): biochemical pActivity 4.4
- MEN1 (menin 1): biochemical pActivity 4.65
